Organism: Mus musculus
Source: Alliance of Genome Resources curated wild-type expression
Aspect: anatomical structure

Genes expressed here (5):
- Stc1 (stanniocalcin 1): (TS26, RNA in situ)
- Myh11 (myosin, heavy polypeptide 11, smooth muscle): (TS28, RNA in situ)
- Ptch1 (patched 1): (TS28, RNA in situ)
- Ctnnb1 (catenin beta 1): (TS28, RNA in situ)
- Csrp1 (cysteine and glycine-rich protein 1): (TS26, RNA in situ)

Structure: adventitia of ureter
Identifier: EMAPA:28114
Parent terms: part of ureter
